Gene list: PMC6547541-13059 2019 1713 MOESM2 ESM.xlsx-Eig UP-Unnamed 17
Species: Homo sapiens
Database: Enrichr library Rummagene signatures
Study: PMC6547541
Set type: gene sets mined from supplementary tables of open-access papers
Resource: https://rummagene.com/

Labelled up (118):
- RIPPLY2 (ripply transcriptional repressor 2)
- LPCAT2 (lysophosphatidylcholine acyltransferase 2)
- RGMA (repulsive guidance molecule BMP co-receptor a)
- SRF (serum response factor)
- GSTP1 (glutathione S-transferase pi 1)
- UGT2B17 (UDP glucuronosyltransferase family 2 member B17)
- EFNA1 (ephrin A1)
- UGT2B10 (UDP glucuronosyltransferase family 2 member B10)
- POU2F3 (POU class 2 homeobox 3)
- UGT2B28 (UDP glucuronosyltransferase family 2 member B28)
- ZFP36L2 (ZFP36 like 2 zinc finger CCCH-type)
- NKX2-2 (NK2 homeobox 2)
- TAX1BP3 (Tax1 binding protein 3)
- TMC6 (transmembrane channel like 6)
- UGT2B15 (UDP glucuronosyltransferase family 2 member B15)
- RGS3 (regulator of G protein signaling 3)
- SSH3 (slingshot protein phosphatase 3)
- HLA-DQA1 (major histocompatibility complex, class II, DQ alpha 1)
- SLC38A3 (solute carrier family 38 member 3)
- HLA-DQB1 (major histocompatibility complex, class II, DQ beta 1)
- LGALS9 (galectin 9)
- UNC13A (unc-13 homolog A)
- WDR72 (WD repeat domain 72)
- DNM2 (dynamin 2)
- PTPRN (protein tyrosine phosphatase receptor type N)
- HLA-DMB (major histocompatibility complex, class II, DM beta)
- TRIM6 (tripartite motif containing 6)
- RUNDC3A (RUN domain containing 3A)
- PADI3 (peptidyl arginine deiminase 3)
- DCTPP1 (dCTP pyrophosphatase 1)
- IER2 (immediate early response 2)
- EPHB6 (EPH receptor B6)
- IFITM3 (interferon induced transmembrane protein 3)
- GNAO1 (G protein subunit alpha o1)
- HLA-DRB5 (major histocompatibility complex, class II, DR beta 5)
- GRB7 (growth factor receptor bound protein 7)
- DUSP26 (dual specificity phosphatase 26)
- HLA-DRB4 (major histocompatibility complex, class II, DR beta 4)
- TMSB4X (thymosin beta 4 X-linked)
- LIN7B (lin-7 cell polarity scaffold B)
- SV2A (synaptic vesicle glycoprotein 2A)
- UGT2B7 (UDP glucuronosyltransferase family 2 member B7)
- KCNQ4 (potassium voltage-gated channel subfamily Q member 4)
- NCK2 (NCK adaptor protein 2)
- RHBDL2 (rhomboid like 2)
- FRMD3 (FERM domain containing 3)
- PF4 (platelet factor 4)
- PROM2 (prominin 2)
- SPTBN4 (spectrin beta, non-erythrocytic 4)
- DNM1 (dynamin 1)
- RHBDF1 (rhomboid 5 homolog 1)
- MGAT4B (alpha-1,3-mannosyl-glycoprotein 4-beta-N-acetylglucosaminyltransferase B)
- EDN2 (endothelin 2)
- TMPRSS3 (transmembrane serine protease 3)
- GMNN (geminin DNA replication inhibitor)
- KRT8 (keratin 8)
- FZD8 (frizzled class receptor 8)
- RAB26 (RAB26, member RAS oncogene family)
- SLC47A2 (solute carrier family 47 member 2)
- HLA-DRB1 (major histocompatibility complex, class II, DR beta 1)
- PRSS21 (serine protease 21)
- PIGR (polymeric immunoglobulin receptor)
- PYCARD (PYD and CARD domain containing)
- RGS11 (regulator of G protein signaling 11)
- SBK1 (SH3 domain binding kinase 1)
- TMEM63A (transmembrane protein 63A)
- NOVA1 (NOVA alternative splicing regulator 1)
- SHMT1 (serine hydroxymethyltransferase 1)
- SYP (synaptophysin)
- SIGIRR (single Ig and TIR domain containing)
- HLA-DOA (major histocompatibility complex, class II, DO alpha)
- PPP1R14B (protein phosphatase 1 regulatory inhibitor subunit 14B)
- HLA-DRA (major histocompatibility complex, class II, DR alpha)
- RCC2 (regulator of chromosome condensation 2)
- STAP2 (signal transducing adaptor family member 2)
- LGALS9B (galectin 9B)
- SULT1C4 (sulfotransferase family 1C member 4)
- HSPG2 (heparan sulfate proteoglycan 2)
- GSTK1 (glutathione S-transferase kappa 1)
- DUSP1 (dual specificity phosphatase 1)
- MYT1L (myelin transcription factor 1 like)
- HLA-DQB2 (major histocompatibility complex, class II, DQ beta 2)
- SCNN1A (sodium channel epithelial 1 subunit alpha)
- SULT1C3 (sulfotransferase family 1C member 3)
- RASSF9 (Ras association domain family member 9)
- UGT2B11 (UDP glucuronosyltransferase family 2 member B11)
- LGALS9C (galectin 9C)
- KCNMA1 (potassium calcium-activated channel subfamily M alpha 1)
- SFRP5 (secreted frizzled related protein 5)
- TESC (tescalcin)
- FGD2 (FYVE, RhoGEF and PH domain containing 2)
- SYT7 (synaptotagmin 7)
- LRRC8E (leucine rich repeat containing 8 VRAC subunit E)
- PF4V1 (platelet factor 4 variant 1)
- DAB2IP (DAB2 interacting protein)
- NR6A1 (nuclear receptor subfamily 6 group A member 1)
- WFS1 (wolframin ER transmembrane glycoprotein)
- TXN (thioredoxin)
- IFITM2 (interferon induced transmembrane protein 2)
- MTFP1 (mitochondrial fission process 1)
- SLC47A1 (solute carrier family 47 member 1)
- SCHIP1 (schwannomin interacting protein 1)
- RIMBP2 (RIMS binding protein 2)
- HLA-DRB3 (major histocompatibility complex, class II, DR beta 3)
- TRIOBP (TRIO and F-actin binding protein)
- UGT2B4 (UDP glucuronosyltransferase family 2 member B4)
- PSME1 (proteasome activator subunit 1)
- ENPP2 (ectonucleotide pyrophosphatase/phosphodiesterase 2)
- OSGIN1 (oxidative stress induced growth inhibitor 1)
- TMEM139 (transmembrane protein 139)
- MUC20 (mucin 20, cell surface associated)
- NFASC (neurofascin)
- TUBB4A (tubulin beta 4A class IVa)
- RRAS (RAS related)
- TSPYL2 (TSPY like 2)
- HLA-DQA2 (major histocompatibility complex, class II, DQ alpha 2)
- PSD (pleckstrin and Sec7 domain containing)
- NEUROD1 (neuronal differentiation 1)
